peptidoglycan immune receptor activity
Danio rerio, Gene Ontology annotations

Combining with a peptidoglycan and transmitting the signal to initiate an innate immune response.

Identifier: GO:0016019
Parent terms: is a pattern recognition receptor activity
Aspect: molecular function
Evidence codes: IBA biological aspect of ancestor

Genes annotated directly (1):
- pglyrp6 (peptidoglycan recognition protein 6): enables, IBA
